Sylvilagus floridanus: curated Gene Ontology annotations
Source: UniProt-GOA
Evidence codes: ISS sequence or structural similarity

DNA damage response (biological process, GO:0006974)
- MYC (Myc proto-oncogene protein): involved in, ISS

G1/S transition of mitotic cell cycle (biological process, GO:0000082)
- MYC: involved in, ISS

MAPK cascade (biological process, GO:0000165)
- MYC: involved in, ISS

chromatin remodeling (biological process, GO:0006338)
- MYC: involved in, ISS

chromosome organization (biological process, GO:0051276)
- MYC: involved in, ISS

intracellular iron ion homeostasis (biological process, GO:0006879)
- MYC: involved in, ISS

negative regulation of cell division (biological process, GO:0051782)
- MYC: involved in, ISS

negative regulation of monocyte differentiation (biological process, GO:0045656)
- MYC: involved in, ISS

positive regulation of DNA-templated transcription (biological process, GO:0045893)
- MYC: involved in, ISS

positive regulation of epithelial cell proliferation (biological process, GO:0050679)
- MYC: involved in, ISS

positive regulation of fibroblast proliferation (biological process, GO:0048146)
- MYC: involved in, ISS

positive regulation of transcription by RNA polymerase II (biological process, GO:0045944)
- MYC: involved in, ISS

rRNA metabolic process (biological process, GO:0016072)
- MYC: acts upstream of, ISS

regulation of DNA-templated transcription (biological process, GO:0006355)
- MYC: involved in, ISS

regulation of somatic stem cell population maintenance (biological process, GO:1904672)
- MYC: involved in, ISS

regulation of telomere maintenance (biological process, GO:0032204)
- MYC: involved in, ISS

basolateral plasma membrane (cellular component, GO:0016323)
- CD1D (Antigen-presenting glycoprotein CD1d): located in, ISS

chromosome (cellular component, GO:0005694)
- MYC: located in, ISS

cytoplasm (cellular component, GO:0005737)
- MYC: located in, ISS

endoplasmic reticulum membrane (cellular component, GO:0005789)
- CD1D: located in, ISS

endosome membrane (cellular component, GO:0010008)
- CD1D: located in, ISS

lysosomal membrane (cellular component, GO:0005765)
- CD1D: located in, ISS

lysosome (cellular component, GO:0005764)
- CD1D: located in, ISS

mitochondrial inner membrane (cellular component, GO:0005743)
- MT-CYB (Cytochrome b): located in, ISS

nucleolus (cellular component, GO:0005730)
- MYC: located in, ISS

nucleoplasm (cellular component, GO:0005654)
- MYC: located in, ISS

nucleus (cellular component, GO:0005634)
- MYC: located in, ISS

plasma membrane (cellular component, GO:0005886)
- CD1D: located in, ISS

DNA-binding transcription factor activity, RNA polymerase II-specific (molecular function, GO:0000981)
- MYC: enables, ISS

E-box binding (molecular function, GO:0070888)
- MYC: enables, ISS

lipid antigen binding (molecular function, GO:0030882)
- CD1D: enables, ISS

protein-containing complex binding (molecular function, GO:0044877)
- MYC: enables, ISS
